Organism: Gallus gallus
Source: Gene Ontology annotations
Aspect: biological process
Further genes annotated only to more specific terms: 412
Evidence codes: IEA electronic annotation

Genes annotated directly: involved in, IEA (6):
- BCL2L1 (BCL2 like 1)
- FADD (Fas associated via death domain)
- MAPK3 (mitogen-activated protein kinase 3)
- PIK3CD (phosphatidylinositol-4,5-bisphosphate 3-kinase catalytic subunit delta)
- PTX3 (pentraxin 3)
- TBK1 (TANK binding kinase 1)

GO term: response to other organism
Any process that results in a change in state or activity of a cell or an organism (in terms of movement, secretion, enzyme production, gene expression, etc.) as a result of a stimulus from another living organism.
Identifier: GO:0051707
Parent terms: is a response to external biotic stimulus; is a biological process involved in interspecies interaction between organisms
Child terms with annotated genes: response to protozoan (2); response to symbiont (1); response to virus (147); response to bacterium (187); response to fungus (10); defense response to other organism (212); detection of other organism (9)
